Organism: Homo sapiens
Source: Harmonizome dataset GO Biological Process Annotations 2015
Set type: biological process

Genes (1026):
ADIPOQ AEBP1 AEBP2 AHR AHRR AJUBA AKIRIN2 ALX1 ANKRD1 ANKRD2 ANKRD33 APEX1 APOBEC3F APOBEC3G APOBEC3H ARHGAP35 ARID1A ARID4A ARID5A ARID5B ARX ASCL1 ASCL2 ASXL1 ASXL2
ATF3 ATF5 ATF7IP ATN1 ATP8B1 ATRX ATXN1 ATXN1L AURKB AXIN1 BACH1 BACH2 BAG4 BAHD1 BARD1 BARX2 BASP1 BATF3 BAZ2A BCDIN3D BCL11A BCL3 BCL6 BCL6B BCL7A
BCLAF1 BCOR BEND6 BHLHE22 BHLHE40 BHLHE41 BIRC5 BMAL1 BMP2 BMP4 BMP7 BPTF BRCA1 BRD7 BRMS1 BRMS1L BTAF1 BTRC C1D C1QBP CALCA CALR CAPN3 CASP8AP2 CAV1
CBFA2T2 CBFA2T3 CBX1 CBX2 CBX3 CBX4 CBX5 CBX6 CBX7 CBX8 CBY1 CC2D1A CC2D1B CCDC85B CCL3 CCL5 CCND1 CCNT1 CD36 CD38 CDC73 CDK5 CDK5R1 CDK9 CDKN1B
CDKN1C CDKN2A CDX2 CDX4 CDYL CEBPA CEBPB CELA1 CELF4 CENPF CGGBP1 CHCHD3 CHD8 CHMP1A CIART CIC CIITA CIPC CIRSR CITED1 CITED2 CLOCK CNOT1 CNOT2 COMMD7
COPS2 CPEB3 CREB1 CREBBP CREBZF CREG1 CREM CRY1 CRY2 CRYM CTBP1 CTBP2 CTCF CTNNB1 CTNNBIP1 CTR9 CUX1 CUX2 DAB2 DAB2IP DACH1 DACT1 DAP DAXX DCAF1
DDIT3 DDX20 DDX5 DDX54 DEAF1 DEDD DEDD2 DEPDC1 DHX34 DICER1 DKK1 DKK3 DLL4 DLX1 DLX2 DLX4 DMAP1 DMBX1 DMRT1 DNAJA3 DNAJB5 DNAJC17 DNMT1 DNMT3A DNMT3B
DNMT3L DOT1L DR1 DRAP1 DRD3 DUSP22 DUSP26 E2F1 E2F6 E2F7 E2F8 E4F1 EAPP EDN1 EDNRB EED EFNA1 EGR1 EHMT1 EHMT2 EID1 EID2 EIF4A2 ELANE ELF3
ELK3 ELK4 EN1 ENO1 EOMES EP300 EPC1 EREG ERF ERN2 ESR2 ESRRA ESX1 ETS2 ETV3 ETV6 ETV7 EZH1 EZH2 FABP4 FASLG FBXW11 FCN3 FERD3L FEV
FEZF1 FEZF2 FGF9 FGFR1 FGFR2 FGFR3 FHL2 FLCN FLNA FNIP1 FNIP2 FOSB FOXA1 FOXA2 FOXC2 FOXD1 FOXD3 FOXE1 FOXF1 FOXF2 FOXG1 FOXH1 FOXJ1 FOXK1 FOXL2
FOXM1 FOXN3 FOXO1 FOXO3 FOXP1 FOXP2 FOXP3 FOXP4 FOXS1 FST FZD1 FZD8 GABPA GAS6 GATA1 GATA2 GATA3 GATA6 GATAD2A GCFC2 GCLC GFI1 GFI1B GLI2 GLI3
GLIS1 GLIS2 GLIS3 GMNN GPS2 GREM1 GSC GZF1 H1-5 HAND1 HAT1 HBE1 HBZ HCFC1 HCFC2 HDAC1 HDAC10 HDAC2 HDAC3 HDAC4 HDAC5 HDAC6 HDAC7 HDAC8 HDAC9
HDGF HDGFL1 HELLS HELT HES1 HES2 HES3 HES5 HES7 HESX1 HEXIM1 HEXIM2 HEY1 HEY2 HEYL HHEX HIC1 HIC2 HIF1AN HINFP HIPK2 HIRA HIVEP1 HMBOX1 HMG20A
HMGA1 HMGA2 HMGB1 HMGB2 HMX1 HNF1B HNRNPA2B1 HNRNPAB HOMEZ HOPX HOXA2 HOXA7 HOXB3 HOXB4 HOXC6 HOXC8 HOXD8 HOXD9 HR HSBP1 HSF1 HSF4 HSPA8 ID1 ID2
ID3 ID4 IFI16 IFI27 IFITM3 IFNA2 IFNG IFNL1 IGBP1 IKZF1 IKZF4 IL4 ILF3 ING4 INPP5K INSM1 IRF1 IRF2 IRF2BPL IRF3 IRF7 IRF8 ISL1 JARID2 JAZF1
JDP2 JUN JUNB JUND KANK2 KAT5 KAT6A KAT6B KAT8 KCNIP3 KCTD1 KDM1A KDM2B KDM4A KDM5B KDM5C KHDRBS1 KLF10 KLF11 KLF12 KLF4 KLF5 KMT2D KMT5A L3MBTL1
LANCL2 LCOR LDB1 LEF1 LEFTY1 LEP LGR4 LHX1 LHX9 LIMD1 LIMS1 LMCD1 LMO1 LOXL2 LOXL3 LPIN1 LRP8 LRPPRC LRRFIP1 MACROH2A1 MACROH2A2 MAD2L2 MAEL MAF MAF1
MAGEA1 MAGED1 MAP2K5 MAP3K10 MAPK15 MBD1 MBD2 MBD3 MDFI MDFIC MDM2 MDM4 MECOM MECP2 MED1 MED25 MEF2A MEF2C MEIS2 MEN1 MEPCE MESP1 MID2 MITF MKX
MLIP MLX MLXIPL MNT MOSPD1 MPHOSPH8 MSC MSX1 MSX2 MT3 MTA1 MTA2 MTA3 MTDH MTERF3 MTF2 MUC1 MXD1 MXD3 MXD4 MXI1 MYB MYBBP1A MYC MYF6
MYOCD MYPOP MZF1 N4BP2L2 NAB1 NAB2 NACC1 NACC2 NANOG NBAS NCK1 NCOA2 NCOR1 NCOR2 NDUFA13 NEDD4 NEDD4L NELFA NELFB NELFCD NELFE NEUROD2 NEUROG3 NFATC2 NFATC4
NFE2L3 NFIA NFIC NFIL3 NFIX NFKB1 NFKB2 NFX1 NFXL1 NIF3L1 NIPBL NKAP NKRF NKX2-1 NKX2-5 NKX3-1 NKX3-2 NKX6-1 NKX6-2 NOC2L NODAL NOG NONO NOSTRIN NOTCH1
NOTCH2 NPAS1 NPAT NR0B1 NR0B2 NR1D1 NR1D2 NR1H2 NR1H3 NR1H4 NR1I2 NR1I3 NR2C1 NR2E1 NR2E3 NR2F1 NR2F2 NR2F6 NR6A1 NRARP NRG1 NRIP1 NRIP2 NSD1 NSD2
NSD3 NUDT16 OLIG2 OLIG3 ORC2 OSR1 OSR2 OTUD7B OVOL1 OVOL2 PA2G4 PABPC1 PAF1 PARP1 PATZ1 PAWR PAX2 PAX3 PAX4 PAX5 PAX6 PAX9 PAXBP1 PBXIP1 PCGF2
PCGF6 PDCD4 PDE2A PDGFB PDX1 PER1 PER2 PER3 PEX14 PEX2 PFDN5 PHB1 PHB2 PHF12 PHF14 PIAS1 PIAS4 PKIA PKIG PLCB1 PLK1 PLK3 PLRG1 PML POU1F1
POU2F1 POU2F3 POU3F3 POU4F1 POU4F2 PPARA PPARD PPARG PPARGC1B PPID PPM1A PPM1F PPP1R13L PRAME PRAMEF1 PRAMEF15 PRAMEF16 PRAMEF17 PRAMEF2 PRAMEF22 PRAMEF6 PRDM1 PRDM13 PRDM16 PRDM5
PRDM6 PRDM8 PRDX5 PRICKLE1 PRMT2 PRMT5 PRMT6 PROP1 PROX1 PRRX1 PSEN1 PSMC3 PSMC5 PSMD10 PSPC1 PTBP1 PTBP2 PTBP3 PTCH1 PTH PTPRK PURA PURB RAMP3 RARA
RARB RARG RASD1 RB1 RBBP7 RBBP8 RBFOX2 RBL1 RBM15 RBM15B RBM42 RBMX RBPJ RCOR1 RCOR2 RECQL5 REL RELA RELB REST RFC1 RFX3 RFX5 RING1 RIOX1
RIOX2 RIPPLY1 RIPPLY3 RITA1 RLIM RNF168 RNF2 RNF20 RNF40 RNF8 RNPS1 RPS13 RPS14 RPS27A RPS6KA5 RREB1 RRP8 RSF1 RTF1 RUNX1T1 RUNX2 RUNX3 RXRA RYBP S100A1
SALL1 SALL2 SALL4 SAMD11 SAP130 SAP18 SAP30 SATB1 SATB2 SBNO2 SCAI SCGB1A1 SCMH1 SCRT1 SCRT2 SCX SECISBP2 SEMA4D SET SETDB1 SETDB2 SF1 SFMBT1 SFPQ SFRP1
SFRP2 SFSWAP SHH SHOX2 SHQ1 SIAH2 SIM2 SIN3A SIN3B SIRT1 SIRT2 SIRT4 SIRT5 SIRT7 SIX1 SIX3 SIX4 SIX5 SKI SKIL SKOR1 SKOR2 SLA2 SLIRP SMAD2
SMAD3 SMAD4 SMAD7 SMARCA2 SMARCA4 SMARCA5 SMARCC2 SMARCE1 SMO SMURF2 SMYD1 SMYD2 SNAI1 SNAI2 SNCA SNW1 SNX6 SORBS3 SOX10 SOX11 SOX14 SOX15 SOX17 SOX18 SOX2
SOX3 SOX5 SOX6 SOX7 SOX8 SOX9 SP100 SP3 SPDEF SPEN SPI1 SRC SREBF1 SREBF2 SRSF10 SRSF12 SRSF2 SRSF4 SRSF6 SRSF7 SRSF9 SSX1 STAT1 STAT3 STAT6
STRAP STRN3 SUDS3 SUFU SUMO1 SUPT4H1 SUPT5H SUV39H1 SUV39H2 SUZ12 TAF1A TAF1B TAF1C TAF1D TAF3 TAF7 TAF9B TAGLN3 TAL1 TARDBP TBL1X TBL1XR1 TBL1Y TBP TBPL2
TBX15 TBX18 TBX2 TBX20 TBX22 TBX3 TBX6 TBXT TCEAL1 TCEAL7 TCERG1 TCF21 TCF25 TCF3 TCF7L1 TCF7L2 TCP10L TDG TDP2 TERT TFAP2A TFAP2B TFAP2C TFAP4 TFCP2L1
TFDP2 TFEC TGFB1 TGIF1 THAP7 THRA THRB TIMELESS TLE1 TLE2 TLE4 TLE5 TMBIM6 TNF TNFRSF4 TNFSF4 TNP1 TNRC18 TOB1 TONSL TP53 TP63 TP73 TPR TRAF6
TRAF7 TRIB3 TRIM11 TRIM13 TRIM14 TRIM21 TRIM22 TRIM24 TRIM27 TRIM28 TRIM29 TRIM31 TRIM32 TRIM33 TRIM37 TRIM62 TRIM8 TRPS1 TSC22D3 TSC22D4 TSG101 TSHZ3 TWIST1 TWIST2 TXN
TXNIP U2AF2 UBA52 UBB UBC UBE2D1 UBE2D3 UBE2I UBP1 UBR2 UHRF1 UIMC1 URI1 USP2 USP3 USP47 USP9X UXT VAX1 VAX2 VDR VEGFA VHL VLDLR VPS72
WDTC1 WNT10B WNT11 WNT4 WNT5A WT1 WTIP WWC1 WWC2 WWC3 WWP1 WWP2 WWTR1 XCL1 XPO1 XRCC5 XRCC6 YAF2 YAP1 YBX1 YBX3 YEATS2 YLPM1 YWHAB YWHAQ
YY1 ZBED6 ZBTB1 ZBTB14 ZBTB16 ZBTB18 ZBTB20 ZBTB32 ZBTB33 ZBTB38 ZBTB4 ZBTB42 ZBTB7A ZC3H14 ZC3H8 ZEB1 ZEB2 ZFHX3 ZFP36 ZFP57 ZFP90 ZFPM1 ZFPM2 ZGLP1 ZGPAT
ZHX1 ZHX2 ZHX3 ZIC2 ZKSCAN3 ZMYND11 ZMYND15 ZMYND8 ZNF12 ZNF136 ZNF148 ZNF157 ZNF174 ZNF189 ZNF202 ZNF205 ZNF217 ZNF219 ZNF224 ZNF24 ZNF253 ZNF254 ZNF256 ZNF263 ZNF268
ZNF274 ZNF281 ZNF282 ZNF345 ZNF350 ZNF366 ZNF382 ZNF423 ZNF425 ZNF431 ZNF488 ZNF496 ZNF536 ZNF540 ZNF593 ZNF639 ZNF675 ZNF703 ZNF746 ZNF8 ZNF85 ZNF91 ZNF93 ZNHIT1 ZP3
ZSCAN10

Set: negative regulation of rna metabolic process
Any process that stops, prevents, or reduces the frequency, rate or extent of the chemical reactions and pathways involving RNA. (Gene Ontology, GO_0051253)
Link: http://amigo.geneontology.org/amigo/term/GO:0051253
